neutrophil mediated immunity (GO:0002446)
Homo sapiens, miEAA, GO Annotations indirect mature

microRNAs (148):
hsa-let-7f-5p, hsa-miR-515-5p, hsa-miR-6893-5p, hsa-miR-335-5p, hsa-miR-548ah-3p, hsa-miR-3929, hsa-miR-4430, hsa-miR-373-3p, hsa-miR-520b-3p, hsa-miR-4649-3p, hsa-miR-6791-5p, hsa-miR-1323, hsa-miR-155-5p, hsa-miR-6842-3p, hsa-miR-512-3p, hsa-miR-150-5p, hsa-miR-520d-3p, hsa-let-7a-5p, hsa-miR-122-5p, hsa-miR-181d-5p, hsa-miR-1234-3p, hsa-miR-1-3p, hsa-miR-548am-3p, hsa-miR-4731-5p, hsa-miR-186-3p,
hsa-miR-4308, hsa-miR-212-3p, hsa-miR-6512-3p, hsa-miR-302b-3p, hsa-miR-3652, hsa-miR-526b-3p, hsa-miR-520h, hsa-miR-124-3p, hsa-miR-4478, hsa-let-7c-5p, hsa-miR-3691-3p, hsa-miR-9-5p, hsa-miR-6882-5p, hsa-miR-106b-5p, hsa-miR-17-5p, hsa-miR-5695, hsa-miR-628-5p, hsa-miR-649, hsa-miR-3074-5p, hsa-miR-132-3p, hsa-miR-23c, hsa-miR-129-5p, hsa-miR-10a-3p, hsa-miR-548aj-3p, hsa-miR-218-1-3p,
hsa-miR-3064-5p, hsa-miR-23a-3p, hsa-miR-93-5p, hsa-miR-338-3p, hsa-miR-5089-5p, hsa-miR-26a-5p, hsa-miR-370-3p, hsa-miR-6504-5p, hsa-miR-1301-3p, hsa-miR-4262, hsa-miR-5589-5p, hsa-miR-1827, hsa-miR-520e-3p, hsa-miR-107, hsa-miR-20a-5p, hsa-miR-23b-3p, hsa-miR-6778-3p, hsa-miR-519d-5p, hsa-miR-519d-3p, hsa-miR-520a-3p, hsa-miR-1909-3p, hsa-miR-6783-5p, hsa-miR-7152-5p, hsa-miR-520g-3p, hsa-miR-6893-3p,
hsa-miR-142-3p, hsa-miR-24-3p, hsa-miR-7160-5p, hsa-miR-302d-3p, hsa-miR-6716-5p, hsa-miR-1297, hsa-miR-218-5p, hsa-miR-130a-5p, hsa-miR-6720-5p, hsa-miR-203a-3p, hsa-miR-6819-3p, hsa-miR-619-5p, hsa-miR-20b-5p, hsa-miR-146b-5p, hsa-miR-520c-3p, hsa-miR-5697, hsa-miR-145-5p, hsa-miR-4465, hsa-miR-5580-5p, hsa-miR-4327, hsa-miR-181c-5p, hsa-miR-940, hsa-miR-519e-5p, hsa-miR-490-3p, hsa-miR-485-5p,
hsa-miR-365a-3p, hsa-miR-451a, hsa-miR-181a-5p, hsa-miR-7162-3p, hsa-miR-302a-3p, hsa-miR-552-3p, hsa-miR-106a-5p, hsa-miR-372-3p, hsa-miR-146a-5p, hsa-miR-149-5p, hsa-miR-6731-3p, hsa-miR-192-5p, hsa-miR-4772-3p, hsa-miR-6722-5p, hsa-miR-4292, hsa-miR-548o-3p, hsa-miR-302c-3p, hsa-miR-302e, hsa-miR-4505, hsa-miR-665, hsa-miR-5195-3p, hsa-miR-6808-5p, hsa-miR-5787, hsa-miR-7151-3p, hsa-miR-26b-5p,
hsa-miR-7113-3p, hsa-miR-1207-5p, hsa-miR-1304-3p, hsa-miR-548aq-3p, hsa-miR-98-5p, hsa-miR-548j-3p, hsa-miR-7107-5p, hsa-miR-152-3p, hsa-miR-548x-3p, hsa-miR-4763-3p, hsa-miR-136-5p, hsa-miR-6722-3p, hsa-miR-6884-5p, hsa-miR-6890-3p, hsa-miR-6506-5p, hsa-miR-4284, hsa-miR-548ae-3p, hsa-miR-125a-3p, hsa-miR-6877-3p, hsa-miR-181b-5p, hsa-miR-223-3p, hsa-miR-215-5p, hsa-miR-7851-3p
